Disease: Hereditary Thrombophilia
Species: Rattus norvegicus
Database: Rat Genome Database disease ontology annotations
Identifier: DOID:9005359
Parent terms: is a thrombophilia
Evidence codes: ISO sequence orthology

Genes annotated directly (2):
- F5 (coagulation factor V): ISO from CTD PMID:9136971
- F8 (coagulation factor VIII): ISO from ClinVar
